Organism: Homo sapiens
Source: Enrichr library Rummagene transcription factors
Set type: gene sets mined from supplementary tables of open-access papers
Resource: https://rummagene.com/

Genes (42):
AKAP8L ASXL1 CCNL1 CFLAR CHD2 DEPP1 ECPAS FNBP4 FYRD1 GART GLUD1 GLUD2 GTF3A GUCA2A IFNGR1 KHDC4 KRT23 MBNL2 MEGF6 PCF11 PHKB PIAS1 PICALM RBM39 RNF115
SLC22A3 SLC26A3 SMURF2 SNAPC3 SPP1 SYK THBS2 U2AF1 UBC VPS13C XPO1 YAP1 ZBTB20 ZFAND6 ZMYND8 ZNF207 ZNF638

Set: PMC4060771-170289.f1.pdf-601-FOXJ3 FOXJ3
Study: PMC4060771
